Organism: Homo sapiens
Source: Enrichr library Rummagene kinases
Set type: gene sets mined from supplementary tables of open-access papers
Resource: https://rummagene.com/

Genes (25):
- PANK2 (pantothenate kinase 2)
- PCDH19 (protocadherin 19)
- PDHA1 (pyruvate dehydrogenase E1 subunit alpha 1)
- PGK1 (phosphoglycerate kinase 1)
- PHF6 (PHD finger protein 6)
- PHGDH (phosphoglycerate dehydrogenase)
- PIGL (phosphatidylinositol glycan anchor biosynthesis class L)
- PIGV (phosphatidylinositol glycan anchor biosynthesis class V)
- PLA2G6 (phospholipase A2 group VI)
- PLCB1 (phospholipase C beta 1)
- PLP1 (proteolipid protein 1)
- PNKP (polynucleotide kinase 3'-phosphatase)
- PNPO (pyridoxamine 5'-phosphate oxidase)
- POLG (DNA polymerase gamma, catalytic subunit)
- POMGNT1 (protein O-linked mannose N-acetylglucosaminyltransferase 1 (beta 1,2-))
- PPOX (protoporphyrinogen oxidase)
- PPT1 (palmitoyl-protein thioesterase 1)
- PRICKLE1 (prickle planar cell polarity protein 1)
- PRICKLE2 (prickle planar cell polarity protein 2)
- PROC (protein C, inactivator of coagulation factors Va and VIIIa)
- PRODH (proline dehydrogenase 1)
- PRRT2 (proline rich transmembrane protein 2)
- PTPN22 (protein tyrosine phosphatase non-receptor type 22)
- PUS1 (pseudouridine synthase 1)
- QDPR (quinoid dihydropteridine reductase)

Set: PMC6320057-medi-97-e13565-s001.docx-0-PAK3 PAK3
Study: PMC6320057
